GO term: acetyl-CoA biosynthetic process
Species: Mus musculus
Database: Gene Ontology annotations
Description: The chemical reactions and pathways resulting in the formation of acetyl-CoA, a derivative of coenzyme A in which the sulfhydryl group is acetylated.
Identifier: GO:0006085
Synonyms: acetyl-CoA anabolism; acetyl-CoA biosynthesis; acetyl-CoA formation; acetyl-CoA synthesis
Parent terms: is a acetyl-CoA metabolic process; is a acyl-CoA biosynthetic process
Child terms with annotated genes: pyruvate decarboxylation to acetyl-CoA (9)
Aspect: biological process
Evidence codes: IBA biological aspect of ancestor; IDA direct assay; IEA electronic annotation; ISO sequence orthology; ISS sequence or structural similarity

Genes annotated directly (7):
- Ppcs (phosphopantothenoylcysteine synthetase): involved in, IEA; ISO
- Mlycd (malonyl-CoA decarboxylase): involved in, ISS; IBA; IEA; ISO
- Acss1 (acyl-CoA synthetase short-chain family member 1): acts upstream of or within, IDA PMID:11150295 | involved in, IEA; ISS; IBA; ISO
- Acss2 (acyl-CoA synthetase short-chain family member 2): acts upstream of or within, IDA PMID:11150295 | involved in, IBA
- Acly (ATP citrate lyase): involved in, IEA; ISS; IBA; ISO
- Dip2a (disco interacting protein 2 homolog A): involved in, IDA PMID:30672040
- Acat1 (acetyl-Coenzyme A acetyltransferase 1): involved in, IEA; ISO

Further genes annotated to more specific terms (9):
- Pdhb (pyruvate dehydrogenase (lipoamide) beta)
- Pdha2 (pyruvate dehydrogenase E1 alpha 2)
- Pdhx (pyruvate dehydrogenase complex, component X)
- Pdha1 (pyruvate dehydrogenase E1 alpha 1)
- Dlat (dihydrolipoamide S-acetyltransferase)
- Mpc2 (mitochondrial pyruvate carrier 2)
- Vdac1 (voltage-dependent anion channel 1)
- Mpc1 (mitochondrial pyruvate carrier 1)
- Dld (dihydrolipoamide dehydrogenase)
